nucleate erythrocyte maturation
Danio rerio, ZFIN single-gene phenotypes, by affected structure or process

A developmental process, independent of morphogenetic (shape) change, that is required for a nucleate erythrocyte to attain its fully functional state. A nucleate erythrocyte is an erythrocyte with a nucleus.

Identifier: GO:0043362
Synonyms: nucleate RBC maturation; nucleate red blood cell maturation
Parent terms: is a erythrocyte maturation; part of nucleate erythrocyte development
Aspect: biological process

Genes whose perturbation gives this phenotype (2):
- gata1a (GATA binding protein 1a): (disrupted) gata1a<m651/m651> ZDB-PUB-091023-68; (disrupted) gata1a<hg2/+>; gata1a<m651/+> ZDB-PUB-091023-68
- rpl11 (ribosomal protein L11): (disrupted) rpl11<hi3820bTg/hi3820bTg> ZDB-PUB-101201-41
